RSC complex (GO:0016586)
Drosophila melanogaster, FlyEnrichr library GO Cellular Component 2018

Set type: genes annotated to a Gene Ontology cellular component

Genes (10):
Bap111, Bap170, Bap55, Bap60, brm, e(y)3, mor, polybromo, Snr1, Su(z)12
